GO term: glucoside transport
Species: Mus musculus
Database: Gene Ontology annotations
Description: The directed movement of glucosides into, out of or within a cell, or between cells, by means of some agent such as a transporter or pore. Glucosides are glycosides in which the sugar group is a glucose residue.
Identifier: GO:0042946
Parent terms: is a glycoside transport
Child terms with annotated genes: alpha-glucoside transport (2)
Aspect: biological process
Evidence codes: IEA electronic annotation

Genes annotated directly (1):
- Slc50a1 (solute carrier family 50 (sugar transporter), member 1): involved in, IEA

Further genes annotated to more specific terms (2):
Slc5a1 Slc5a2
